Organism: Homo sapiens
Source: Enrichr library PFOCR Pathways 2023
Set type: genes read from a pathway figure of a published paper
Resource: https://pfocr.wikipathways.org/

Genes (13):
BRCC3, CASP1, CD36, GSDMD, IL18, IL1A, IL1B, NEK7, NLRP3, PANX1, TLR2, TXNIP, VDR

Set: PMC7947301 F1
Study: PMC7947301
